microRNA set: LAPTM4A
Species: Homo sapiens
Database: miEAA, miRTarBase mature

microRNAs (30):
- hsa-miR-5590-3p
- hsa-miR-20a-5p
- hsa-miR-143-5p
- hsa-miR-651-3p
- hsa-miR-3688-5p
- hsa-miR-519a-3p
- hsa-miR-299-3p
- hsa-miR-6809-5p
- hsa-miR-93-5p
- hsa-miR-31-5p
- hsa-miR-4491
- hsa-miR-519b-3p
- hsa-miR-519d-3p
- hsa-miR-410-3p
- hsa-miR-190a-3p
- hsa-miR-891a-3p
- hsa-miR-20b-5p
- hsa-miR-106b-5p
- hsa-miR-106a-5p
- hsa-miR-4657
- hsa-miR-186-5p
- hsa-miR-17-5p
- hsa-miR-519c-3p
- hsa-miR-4496
- hsa-miR-526b-3p
- hsa-miR-124-3p
- hsa-miR-3133
- hsa-miR-4698
- hsa-miR-340-5p
- hsa-miR-142-5p
